Organism: Homo sapiens
Source: Enrichr library DSigDB
Set type: genes related to a drug: targets, kinase assay hits, perturbation signatures and literature links
Resource: http://tanlab.ucdenver.edu/DSigDB/DSigDBv1.0/

Genes (26):
- PPARG (peroxisome proliferator activated receptor gamma)
- CYP11B1 (cytochrome P450 family 11 subfamily B member 1)
- CYP2J2 (cytochrome P450 family 2 subfamily J member 2)
- STAR (steroidogenic acute regulatory protein)
- NR3C1 (nuclear receptor subfamily 3 group C member 1)
- CYP17A1 (cytochrome P450 family 17 subfamily A member 1)
- CYP2E1 (cytochrome P450 family 2 subfamily E member 1)
- NR1I2 (nuclear receptor subfamily 1 group I member 2)
- CYP19A1 (cytochrome P450 family 19 subfamily A member 1)
- CYP2D6 (cytochrome P450 family 2 subfamily D member 6 (gene/pseudogene))
- AR (androgen receptor)
- HSD3B2 (hydroxy-delta-5-steroid dehydrogenase, 3 beta- and steroid delta-isomerase 2)
- ESR2 (estrogen receptor 2)
- RARA (retinoic acid receptor alpha)
- AHR (aryl hydrocarbon receptor)
- CYP21A2 (cytochrome P450 family 21 subfamily A member 2)
- ESR1 (estrogen receptor 1)
- CYP2U1 (cytochrome P450 family 2 subfamily U member 1)
- SRD5A2 (steroid 5 alpha-reductase 2)
- CYP1A1 (cytochrome P450 family 1 subfamily A member 1)
- CGB3 (chorionic gonadotropin subunit beta 3)
- CYP1B1 (cytochrome P450 family 1 subfamily B member 1)
- CYP1A2 (cytochrome P450 family 1 subfamily A member 2)
- NFE2L2 (NFE2 like bZIP transcription factor 2)
- CYP11A1 (cytochrome P450 family 11 subfamily A member 1)
- CYP51A1 (cytochrome P450 family 51 subfamily A member 1)

Gene list: Prochloraz CTD 00002021
